GO0008607 phosphorylase kinase regulator activity
Mus musculus, miEAA, miRWalk GO mature

microRNAs (3):
- mmu-miR-149-5p
- mmu-miR-34b-5p
- mmu-miR-362-5p
